Organism: Homo sapiens
Source: Gene Ontology annotations
Aspect: biological process
Evidence codes: IBA biological aspect of ancestor; IEA electronic annotation; IMP mutant phenotype

Genes annotated directly (6):
- CDH23 (cadherin related 23): involved in, IMP PMID:16679490
- CLRN1 (clarin 1): involved in, IMP PMID:15521980; IBA
- MYO7A (myosin VIIA): involved in, IMP PMID:7870171
- PCDH15 (protocadherin related 15): involved in, IMP PMID:16679490; IEA
- USH1C (USH1 protein network component harmonin): involved in, IMP PMID:10973247
- USH1G (USH1 protein network component sans): involved in, IMP PMID:12588794; IEA

GO term: equilibrioception
The series of events required for an organism to receive an orientational stimulus, convert it to a molecular signal, and recognize and characterize the signal. Equilibrioception refers to a combination of processes by which an organism can perceive its orientation with respect to gravity. In animals, stimuli come from labyrinth system of the inner ears, monitoring the direction of motion; visual stimuli, with information on orientation and motion; pressure receptors, which tell the organism which body surfaces are in contact with the ground; and proprioceptive cues, which report which parts of the body are in motion.
Identifier: GO:0050957
Synonyms: sensory perception of orientation with respect to gravity
Parent terms: is a sensory perception; part of neuromuscular process controlling balance
